Organism: Homo sapiens
Source: Gene Ontology annotations
Aspect: molecular function
Evidence codes: IBA biological aspect of ancestor; IDA direct assay; IEA electronic annotation; IMP mutant phenotype

Genes annotated directly (7):
- SH3BGRL (SH3 domain binding glutamate rich protein like): enables, IMP (part of positive regulation of cytoplasmic translational initiation) PMID:34331014; IBA
- MTERF4 (mitochondrial transcription termination factor 4): enables, IDA (has input MTERF4; has input RNAcentral:URS000047A7F4_9606) PMID:21531335; IDA (has input MTERF4; has input RNAcentral:URS000047A7F4_9606) PMID:34135319
- DGCR8 (DGCR8 microprocessor complex subunit): enables, IDA (part of primary miRNA processing; has input DROSHA) PMID:15574589
- TIAL1 (TIA1 cytotoxic granule associated RNA binding protein like 1): enables, IDA (has input YAP1; part of positive regulation of hippo signaling; has input RISC complex) PMID:33203680; IBA
- SMARCA5 (SNF2 related chromatin remodeling ATPase 5): enables, IEA
- ZNF598 (zinc finger protein 598, E3 ubiquitin ligase): enables, IDA (has input GIGYF2; directly positively regulates molecular adaptor activity) PMID:32726578
- LIN28A (lin-28 RNA binding posttranscriptional regulator A): enables, IDA PMID:18951094

Genes annotated directly: enables, IBA (8):
CSDE1, ELAVL3, ELAVL1, FYTTD1, ELAVL2, ZC3HAV1, ELAVL4, TIA1

Further genes annotated to more specific terms (25):
- YTHDF2 (YTH N6-methyladenosine RNA binding protein F2)
- ZFP36 (ZFP36 zinc finger CCCH-type)
- FMR1 (fragile X messenger ribonucleoprotein 1)
- PRRC2B (proline rich coiled-coil 2B)
- C1QBP (complement C1q binding protein)
- THUMPD1
- YBX1 (Y-box binding protein 1)
- IGF2BP2 (insulin like growth factor 2 mRNA binding protein 2)
- RBM33 (RNA binding motif protein 33)
- PRRC2A (proline rich coiled-coil 2A)
- HNRNPC (heterogeneous nuclear ribonucleoprotein C)
- RC3H2 (ring finger and CCCH-type domains 2)
- YTHDF1 (YTH N6-methyladenosine RNA binding protein F1)
- IGF2BP3 (insulin like growth factor 2 mRNA binding protein 3)
- YTHDC2 (YTH N6-methyladenosine RNA binding protein C2)
- RC3H1 (ring finger and CCCH-type domains 1)
- QKI (QKI, KH domain containing RNA binding)
- HNRNPA2B1 (heterogeneous nuclear ribonucleoprotein A2/B1)
- IGF2BP1 (insulin like growth factor 2 mRNA binding protein 1)
- SRSF3 (serine and arginine rich splicing factor 3)
- YTHDF3 (YTH N6-methyladenosine RNA binding protein F3)
- ALYREF (Aly/REF export factor)
- ZFP36L1 (ZFP36 like 1 zinc finger CCCH-type)
- YTHDC1 (YTH N6-methyladenosine RNA binding protein C1)
- ZFP36L2 (ZFP36 like 2 zinc finger CCCH-type)

GO term: protein-RNA adaptor activity
The binding activity of a protein that brings together another protein and an RNA, permitting those molecules to function in a coordinated way.
Identifier: GO:0140517
Parent terms: is a protein-macromolecule adaptor activity
Child terms with annotated genes: C5-methylcytidine-containing RNA reader activity (4); internal N(7)-methylguanine-containing RNA reader activity (1); protein-RNA sequence-specific adaptor activity (6); protein-tRNA adaptor activity (1); N6-methyladenosine-containing RNA reader activity (14)
